Organism: Mus musculus
Source: miEAA, GO Annotations indirect mature

microRNAs (18):
mmu-miR-425-5p, mmu-miR-669a-3p, mmu-miR-146a-5p, mmu-miR-669o-3p, mmu-miR-410-3p, mmu-miR-1264-3p, mmu-miR-495-3p, mmu-miR-344e-3p, mmu-miR-3963, mmu-miR-1192, mmu-miR-1912-3p, mmu-miR-669a-3-3p, mmu-miR-126a-5p, mmu-miR-17-5p, mmu-miR-210-3p, mmu-miR-26a-5p, mmu-miR-344d-3p, mmu-miR-687

microRNA set: hindgut morphogenesis (GO:0007442)
